Kinase: GRK5 (G protein-coupled receptor kinase 5)
Species: Homo sapiens
Database: PTMsigDB
Category: kinase substrate sites from in vitro kinase-to-phosphosite screens

Substrates and sites (132):
- EAPP (E2F associated phosphoprotein): S111
- USP47 (ubiquitin specific peptidase 47): S815
- BZW2 (basic leucine zipper and W2 domains 2): S414
- EEF1B2 (eukaryotic translation elongation factor 1 beta 2): S106
- MFAP1 (microfibril associated protein 1): S118
- PDXDC1 (pyridoxal dependent decarboxylase domain containing 1): S688
- RRP15 (ribosomal RNA processing 15 homolog): S67
- P4HB (prolyl 4-hydroxylase subunit beta): S427
- GEMIN8 (gem nuclear organelle associated protein 8): S170
- COPRS (coordinator of PRMT5 and differentiation stimulator): S118
- RPLP0 (ribosomal protein lateral stalk subunit P0): S242
- CAST (calpastatin): S456
- IFI16 (interferon gamma inducible protein 16): S456
- PSMA3 (proteasome 20S subunit alpha 3): S243
- RPS3 (ribosomal protein S3): S209
- SF3B2 (splicing factor 3b subunit 2): S289
- WASHC2A (WASH complex subunit 2A): S375
- LEO1 (LEO1 component of Paf1/RNA polymerase II complex): S14; S66; S296
- ATP5F1A (ATP synthase F1 subunit alpha): S53; T64
- CTTN (cortactin): S447; T24
- ZNF593 (zinc finger protein 593): S98
- EIF4A1 (eukaryotic translation initiation factor 4A1): T393
- RIOK1 (RIO kinase 1): S24
- TOMM70 (translocase of outer mitochondrial membrane 70): S91
- CCT2 (chaperonin containing TCP1 subunit 2): S470
- USP14 (ubiquitin specific peptidase 14): S457
- RIOK2 (RIO kinase 2): S412; S380
- FKBP5 (FKBP prolyl isomerase 5): S445
- HDGF (heparin binding growth factor): T225
- NOP14 (NOP14 nucleolar protein): S133
- RPL4 (ribosomal protein L4): S55
- PWP1 (PWP1 homolog, endonuclein): S59
- CCDC6 (coiled-coil domain containing 6): S327
- DHX9 (DExH-box helicase 9): S125
- NEK9 (NIMA related kinase 9): S855
- NAA10 (N-alpha-acetyltransferase 10, NatA catalytic subunit): S198; S201
- NOC2L (NOC2 like nucleolar associated transcriptional repressor): S673
- PTGES3 (prostaglandin E synthase 3): S113
- IQGAP1 (IQ motif containing GTPase activating protein 1): S1414
- HSPA4L (heat shock protein family A (Hsp70) member 4 like): S508
- AKAP12 (A-kinase anchoring protein 12): T443
- CTNNA1 (catenin alpha 1): T645
- HDAC2 (histone deacetylase 2): S394
- TRMT10C (tRNA methyltransferase 10C, mitochondrial RNase P subunit): S80
- EIF3C (eukaryotic translation initiation factor 3 subunit C): S39
- ZRANB2 (zinc finger RANBP2-type containing 2): S120; S307; S310; S305; S188
- PACSIN3 (protein kinase C and casein kinase substrate in neurons 3): S327; T324
- TMOD3 (tropomodulin 3): S25
- NUCLEOLIN (nucleolin multifunctional protein): S356; S580; S532
- STRAP (serine/threonine kinase receptor associated protein): S348; S351
- ATP2B1 (ATPase plasma membrane Ca2+ transporting 1): S1119
- PPP6R3 (protein phosphatase 6 regulatory subunit 3): S642
- YBX1 (Y-box binding protein 1): S165; S167
- UBE4B (ubiquitination factor E4B): S118
- XPO1 (exportin 1): S1031; T1030
- PA2G4 (proliferation-associated 2G4): T377; T386
- HDAC1 (histone deacetylase 1): S423
- SP1 (Sp1 transcription factor): S7
- DCTN1 (dynactin subunit 1): S380
- SMARCA5 (SNF2 related chromatin remodeling ATPase 5): S825
- DKC1 (dyskerin pseudouridine synthase 1): S453
- EIF2S1 (eukaryotic translation initiation factor 2 subunit alpha): T279; T281
- APEH (acylaminoacyl-peptide hydrolase): S185
- CTPS2 (CTP synthase 2): S574
- PKN2 (protein kinase N2): T910
- HNRNPDL (heterogeneous nuclear ribonucleoprotein D like): S8
- MIER1 (MIER1 transcriptional regulator): S97
- VCP (valosin containing protein): S7
- TOP1 (DNA topoisomerase I): S10
- PRKAR2A (protein kinase cAMP-dependent type II regulatory subunit alpha): S78
- PRP4K (pre-mRNA processing factor kinase PRP4K): S580
- SRRM2 (serine/arginine repetitive matrix 2): T1655
- POGZ (pogo transposable element derived with ZNF domain): S28
- GAPVD1 (GTPase activating protein and VPS9 domains 1): S742
- RBM33 (RNA binding motif protein 33): S41
- PRMT3 (protein arginine methyltransferase 3): S27
- CDK11B (cyclin dependent kinase 11B): S277
- CSE1L (chromosome segregation 1 like): S366
- HSP90B1 (heat shock protein 90 beta family member 1): S306
- NAP1L4 (nucleosome assembly protein 1 like 4): S121; S125; T117
- SQSTM1 (sequestosome 1): S328; S332
- TTC1 (tetratricopeptide repeat domain 1): S89; S90
- SMG5 (SMG5 nonsense mediated mRNA decay factor): S480
- CTPS1 (CTP synthase 1): S578
- SLC3A2 (solute carrier family 3 member 2): T106
- TNPO1 (transportin 1): S331
- AMPD2 (adenosine monophosphate deaminase 2): S109
- SLC1A3 (solute carrier family 1 member 3): S467
- VIM (vimentin): S459
- CWC27 (CWC27 spliceosome associated cyclophilin): S206
- LARP1 (La ribonucleoprotein 1, translational regulator): S554
- NOLC1 (nucleolar and coiled-body phosphoprotein 1): S638
- EIF3B (eukaryotic translation initiation factor 3 subunit B): S152; S164
- PRRC2B (proline rich coiled-coil 2B): S1136
- NUCKS1 (nuclear casein kinase and cyclin dependent kinase substrate 1): S113
- SSRP1 (structure specific recognition protein 1): S437; S444
- TAF4 (TATA-box binding protein associated factor 4): S15
- MIA3 (MIA SH3 domain ER export factor 3): S727
- ASMTL (acetylserotonin O-methyltransferase like): S181; T176
- ARHGEF10 (Rho guanine nucleotide exchange factor 10): S1169
- GPN1 (GPN-loop GTPase 1): S338; T340
- CAPRIN1 (cell cycle associated protein 1): T306
- G3BP1 (G3BP stress granule assembly factor 1): T143
- C1QBP (complement C1q binding protein): S87; S201; S213
- PDIA4 (protein disulfide isomerase family A member 4): S468; S470
- NASP (nuclear autoantigenic sperm protein): S433; S146
- BCLAF1 (BCL2 associated transcription factor 1): S196
- SURF2 (surfeit 2): T195
- EEF1D (eukaryotic translation elongation factor 1 delta): S162
- SLC4A1AP (solute carrier family 4 member 1 adaptor protein): S466
- YBX3 (Y-box binding protein 3): T158
- DDX21 (DExD-box helicase 21): S164
- COA6 (cytochrome c oxidase assembly factor 6): S73
- ABCF1 (ATP binding cassette subfamily F member 1): S595
- DEK (DEK proto-oncogene): S196
- RANBP2 (RAN binding protein 2): S2493
- PDIA3 (protein disulfide isomerase family A member 3): S474
- EIF2S2 (eukaryotic translation initiation factor 2 subunit beta): S105
- CALD1 (caldesmon 1): T80
- TCOF1 (treacle ribosome biogenesis factor 1): S85; S88
- NUCB2 (nucleobindin 2): S332; T335
- HTATSF1 (HIV-1 Tat specific factor 1): S597; S600
- CEP43 (centrosomal protein 43): S323
- KHDRBS1 (KH RNA binding domain containing, signal transduction associated 1): S35; T33
- PHF6 (PHD finger protein 6): S104; S111
- ATXN2L (ataxin 2 like): S272
- MCM3 (minichromosome maintenance complex component 3): S704; S711; T713
- EIF5B (eukaryotic translation initiation factor 5B): S113
- SRPK1 (SRSF protein kinase 1): S35
- PDZD8 (PDZ domain containing 8): S496
- ELAC2 (elaC ribonuclease Z 2): S215
- OSBP (oxysterol binding protein): S193
